Compound: mepivacaine
Species: Homo sapiens
Database: DrugCentral

Targets (7):
- SCN1A (sodium voltage-gated channel alpha subunit 1): blocker; mechanism of action; ion channel
- SCN2A (sodium voltage-gated channel alpha subunit 2): blocker; mechanism of action; ion channel
- SCN3A (sodium voltage-gated channel alpha subunit 3): blocker; mechanism of action; ion channel
- SCN4A (sodium voltage-gated channel alpha subunit 4): blocker; mechanism of action; ion channel
- SCN5A (sodium voltage-gated channel alpha subunit 5): blocker; mechanism of action; ion channel
- SCN8A (sodium voltage-gated channel alpha subunit 8): blocker; mechanism of action; ion channel
- SCN9A (sodium voltage-gated channel alpha subunit 9): blocker; mechanism of action; ion channel
